Organism: Danio rerio
Source: ZFIN single-gene phenotypes, by affected structure or process
Aspect: biological process

Genes whose perturbation gives this phenotype (1):
- mapkapk2a (MAPK activated protein kinase 2a): (occurrence) mapkapk2a<p58cd> ZDB-PUB-090319-2

Further genes annotated to more specific terms (1):
- ptbp1a (polypyrimidine tract binding protein 1a)

Phenotype: positive regulation of cytosolic calcium ion concentration
Any process that increases the concentration of calcium ions in the cytosol.
Identifier: GO:0007204
Synonyms: cytosolic calcium ion concentration elevation; elevation of calcium ion concentration in cytosol; elevation of cytosolic calcium ion concentration
Parent terms: is a regulation of biological quality
Child terms with annotated genes: positive regulation of cytosolic calcium ion concentration involved in egg activation (1)
